Organism: Mus musculus
Source: Enrichr library MGI Mammalian Phenotype Level 4 2024
Set type: genes associated with a phenotype
Resource: http://www.informatics.jax.org/

Genes (34):
B2m Ccl4 Cd4 Cd40lg Cd86 Ciita Ctsb Ctsl Ctss Fas Ghr HLA-A Ica1 Ifng Ifngr2 Ighm Il1r1 Il21r INS Mertk Mpg mt-Nd2 Nfkb1 Pdcd4 Prf1
Rel Sell Slc5a2 Stat4 Stat6 Tnfrsf1a Tnfrsf1b Tnfsf4 Vdr

Gene set: Decreased Susceptibility To Autoimmune Diabetes MP:0004804
